GO term: positive regulation of lipoprotein metabolic process
Species: Rattus norvegicus
Database: Gene Ontology annotations
Description: Any process that activates or increases the frequency, rate or extent of the chemical reactions and pathways involving lipoproteins, any conjugated, water-soluble protein in which the nonprotein group consists of a lipid or lipids.
Identifier: GO:0050747
Synonyms: positive regulation of lipoprotein metabolism; up regulation of lipoprotein metabolic process; up-regulation of lipoprotein metabolic process; upregulation of lipoprotein metabolic process
Parent terms: is a positive regulation of biosynthetic process; is a regulation of lipoprotein metabolic process; is a positive regulation of protein metabolic process
Regulates: positively regulates lipoprotein metabolic process
Child terms with annotated genes: positive regulation of protein lipidation (2)
Aspect: biological process
Evidence codes: IMP mutant phenotype

Genes annotated directly (1):
- Pemt (phosphatidylethanolamine N-methyltransferase): involved in, IMP PMID:12091487

Further genes annotated to more specific terms (2):
- Rab3gap1 (RAB3 GTPase activating protein catalytic subunit 1)
- Rab3gap2 (RAB3 GTPase activating non-catalytic protein subunit 2)
